Organism: Homo sapiens
Source: Harmonizome dataset GO Molecular Function Annotations 2015
Set type: molecular function

Genes (71):
- GABRA1 (gamma-aminobutyric acid type A receptor subunit alpha1)
- TTYH3 (tweety family member 3)
- BEST2 (bestrophin 2)
- CLCN4 (Cl-/H+ antiporter 4)
- SLC26A8 (solute carrier family 26 member 8)
- GABRR3 (gamma-aminobutyric acid type A receptor subunit rho3)
- CLCN6 (Cl-/H+ antiporter 6)
- TTYH2 (tweety family member 2)
- GLRA4 (glycine receptor alpha 4 (pseudogene))
- CLCN7 (Cl-/H+ antiporter 7)
- CLIC4 (CLIC family member 4)
- CLCA1 (chloride channel accessory 1)
- GABRB2 (gamma-aminobutyric acid type A receptor subunit beta2)
- GABRB1 (gamma-aminobutyric acid type A receptor subunit beta1)
- GABRA5 (gamma-aminobutyric acid type A receptor subunit alpha5)
- ANO2 (anoctamin 2)
- GABRR1 (gamma-aminobutyric acid type A receptor subunit rho1)
- GABRE (gamma-aminobutyric acid type A receptor subunit epsilon)
- ANO9 (anoctamin 9)
- CLCC1 (chloride channel CLIC like 1)
- GABRP (gamma-aminobutyric acid type A receptor subunit pi)
- CLIC1 (CLIC family member 1)
- CLIC5 (CLIC family member 5)
- CLCNKA (chloride voltage-gated channel Ka)
- SLC1A4 (solute carrier family 1 member 4)
- GABRQ (gamma-aminobutyric acid type A receptor subunit theta)
- GABRG2 (gamma-aminobutyric acid type A receptor subunit gamma2)
- BEST3 (bestrophin 3)
- GABRR2 (gamma-aminobutyric acid type A receptor subunit rho2)
- CLIC3 (CLIC family member 3)
- ANO10 (anoctamin 10)
- CLCA2 (chloride channel accessory 2)
- GABRA6 (gamma-aminobutyric acid type A receptor subunit alpha6)
- ANO6 (anoctamin 6)
- GABRD (gamma-aminobutyric acid type A receptor subunit delta)
- SLC26A6 (solute carrier family 26 member 6)
- CLCN3 (Cl-/H+ antiporter 3)
- ANO1 (anoctamin 1)
- SLC26A7 (solute carrier family 26 member 7)
- GABRG3 (gamma-aminobutyric acid type A receptor subunit gamma3)
- BSND (barttin CLCNK type accessory subunit beta)
- GLRA3 (glycine receptor alpha 3)
- TTYH1 (tweety family member 1)
- GABRA3 (gamma-aminobutyric acid type A receptor subunit alpha3)
- CLIC2 (CLIC family member 2)
- CLCN5 (Cl-/H+ antiporter 5)
- GLRB (glycine receptor beta)
- FXYD1 (FXYD domain containing ion transport regulator 1)
- CLCN1 (chloride voltage-gated channel 1)
- CFTR (CF transmembrane conductance regulator)
- BEST4 (bestrophin 4)
- CLCNKB (chloride voltage-gated channel Kb)
- CLCN2 (chloride voltage-gated channel 2)
- ANO5 (anoctamin 5)
- NMUR2 (neuromedin U receptor 2)
- CLCA4 (chloride channel accessory 4)
- BEST1 (bestrophin 1)
- ANO4 (anoctamin 4)
- GABRA2 (gamma-aminobutyric acid type A receptor subunit alpha2)
- ANO8 (anoctamin 8)
- GLRA2 (glycine receptor alpha 2)
- CLIC6 (CLIC family member 6)
- SLC26A9 (solute carrier family 26 member 9)
- GABRB3 (gamma-aminobutyric acid type A receptor subunit beta3)
- ANO3 (anoctamin 3)
- APOL1 (apolipoprotein L1)
- GABRA4 (gamma-aminobutyric acid type A receptor subunit alpha4)
- GABRG1 (gamma-aminobutyric acid type A receptor subunit gamma1)
- FXYD3 (FXYD domain containing ion transport regulator 3)
- ANO7 (anoctamin 7)
- GLRA1 (glycine receptor alpha 1)

Set: chloride channel activity
Catalysis of facilitated diffusion of a chloride (by an energy-independent process) involving passage through a transmembrane aqueous pore or channel without evidence for a carrier-mediated mechanism. (Gene Ontology, GO_0005254)
Link: http://amigo.geneontology.org/amigo/term/GO:0005254
